Organism: Xenopus tropicalis
Source: Gene Ontology annotations
Aspect: biological process
Evidence codes: IEA electronic annotation; ISS sequence or structural similarity

Genes annotated directly (4):
- agtpbp1 (ATP/GTP binding carboxypeptidase 1): acts upstream of or within, ISS
- sall1 (spalt-like transcription factor 1): acts upstream of or within, IEA
- sall3 (spalt-like transcription factor 3): acts upstream of or within, IEA
- sall4 (spalt-like transcription factor 4): acts upstream of or within, IEA

GO term: olfactory bulb development
The progression of the olfactory bulb over time from its initial formation until its mature state. The olfactory bulb coordinates neuronal signaling involved in the perception of smell. It receives input from the sensory neurons and outputs to the olfactory cortex.
Identifier: GO:0021772
Parent terms: is a animal gross anatomical part developmental process; part of olfactory lobe development
